Disease: smallpox
Species: Rattus norvegicus
Database: Alliance of Genome Resources disease annotations
Description: A viral infectious disease that results in infection located in skin, has material basis in Variola virus (Orthopoxvirus variola), which is transmitted by droplets from oral, nasal or pharyngeal mucosa, transmitted by contact with the body fluids, or transmitted by fomites. The infection results in formation of lesions, first on the face, hands and forearms and later on the trunk.
Identifier: DOID:8736
Synonyms: variola; variolas
Parent terms: is a milker's nodule; is a Viral Skin Diseases
Evidence codes: IEA electronic annotation

Associated genes (2):
- Irf1 (interferon regulatory factor 1): implicated via orthology, IEA based on IRF1 (Hsa)
- Mthfr (methylenetetrahydrofolate reductase): implicated via orthology, IEA based on MTHFR (Hsa)
